microRNA set: PPP2R2A
Species: Homo sapiens
Database: miEAA, NPInter mature

microRNAs (45):
- hsa-miR-1244
- hsa-miR-1282
- hsa-miR-148a-3p
- hsa-miR-148b-3p
- hsa-miR-151a-3p
- hsa-miR-152-3p
- hsa-miR-181b-3p
- hsa-miR-1825
- hsa-miR-18a-3p
- hsa-miR-18b-5p
- hsa-miR-1909-3p
- hsa-miR-196a-3p
- hsa-miR-1972
- hsa-miR-199a-3p
- hsa-miR-199b-3p
- hsa-miR-204-3p
- hsa-miR-204-5p
- hsa-miR-211-3p
- hsa-miR-211-5p
- hsa-miR-218-1-3p
- hsa-miR-221-3p
- hsa-miR-222-3p
- hsa-miR-30a-3p
- hsa-miR-30b-3p
- hsa-miR-30d-3p
- hsa-miR-30e-3p
- hsa-miR-3129-5p
- hsa-miR-3157-5p
- hsa-miR-323a-3p
- hsa-miR-325
- hsa-miR-4262
- hsa-miR-4276
- hsa-miR-4285
- hsa-miR-4307
- hsa-miR-4313
- hsa-miR-450b-3p
- hsa-miR-4735-5p
- hsa-miR-494-3p
- hsa-miR-496
- hsa-miR-507
- hsa-miR-543
- hsa-miR-557
- hsa-miR-579-3p
- hsa-miR-760
- hsa-miR-936
